# response to steroid hormone (GO:0048545)

Organism: Homo sapiens
Source: miEAA, GO Annotations indirect mature

microRNAs (71):
hsa-miR-320e hsa-miR-4261 hsa-miR-4303 hsa-miR-1199-5p hsa-miR-6893-5p hsa-miR-6881-3p hsa-miR-4768-3p hsa-miR-508-5p hsa-miR-5196-3p hsa-miR-375-3p hsa-miR-4662a-5p hsa-miR-6849-3p hsa-miR-4478 hsa-miR-2467-3p hsa-miR-6751-3p hsa-miR-1827 hsa-miR-218-1-3p hsa-miR-211-5p hsa-miR-4644 hsa-miR-4480 hsa-miR-6512-3p hsa-miR-153-5p hsa-miR-4722-5p hsa-miR-3921 hsa-miR-507
hsa-miR-129-5p hsa-miR-2682-3p hsa-miR-873-5p hsa-miR-6840-3p hsa-miR-6721-5p hsa-miR-940 hsa-miR-6808-5p hsa-miR-3613-3p hsa-miR-326 hsa-miR-320a-3p hsa-miR-6771-5p hsa-miR-7112-5p hsa-miR-3929 hsa-miR-3679-3p hsa-miR-204-5p hsa-miR-136-5p hsa-miR-4649-3p hsa-miR-875-3p hsa-miR-192-3p hsa-miR-3145-5p hsa-miR-485-5p hsa-miR-6884-5p hsa-miR-320c hsa-miR-4429 hsa-miR-361-3p
hsa-miR-766-3p hsa-miR-6747-3p hsa-miR-5008-5p hsa-miR-19b-3p hsa-miR-4776-3p hsa-miR-320d hsa-miR-4653-5p hsa-miR-4668-5p hsa-miR-557 hsa-miR-6781-3p hsa-miR-6720-5p hsa-miR-877-3p hsa-miR-4496 hsa-miR-6089 hsa-miR-665 hsa-miR-6746-5p hsa-miR-4468 hsa-miR-7705 hsa-miR-320b hsa-miR-7160-5p hsa-miR-335-5p
